Organism: Mus musculus
Source: RegNetwork

Targets (132):
- Acvr1 (activin A receptor, type 1)
- Adgrb3 (adhesion G protein-coupled receptor B3)
- Akap9 (A kinase anchor protein 9)
- Amotl2 (angiomotin-like 2)
- App (amyloid beta precursor protein)
- Arfgef2 (ARF guanine nucleotide exchange factor 2)
- Asap2 (ArfGAP with SH3 domain, ankyrin repeat and PH domain 2)
- Atp6v1h (ATPase, H+ transporting, lysosomal V1 subunit H)
- BC024479
- Bmal1 (basic helix-loop-helix ARNT like 1)
- Bod1l (biorientation of chromosomes in cell division 1-like)
- Btf3l4 (basic transcription factor 3-like 4)
- Ca10 (carbonic anhydrase 10)
- Cacna2d1 (calcium channel, voltage-dependent, alpha2/delta subunit 1)
- Camta1 (calmodulin binding transcription activator 1)
- Carmil1 (capping protein regulator and myosin 1 linker 1)
- Carmil3 (capping protein regulator and myosin 1 linker 3)
- Casp8ap2 (caspase 8 associated protein 2)
- Cilk1 (ciliogenesis associated kinase 1)
- Clasp2 (CLIP associating protein 2)
- Cnksr3 (Cnksr family member 3)
- Cnot6 (CCR4-NOT transcription complex, subunit 6)
- Cntn1 (contactin 1)
- Cpne2 (copine II)
- Creld2 (cysteine-rich with EGF-like domains 2)
- Crispld1 (cysteine-rich secretory protein LCCL domain containing 1)
- Cry1 (cryptochrome circadian regulator 1)
- Cul1 (cullin 1)
- D3Ertd751e (DNA segment, Chr 3, ERATO Doi 751, expressed)
- Dcaf1 (DDB1 and CUL4 associated factor 1)
- Dcaf6 (DDB1 and CUL4 associated factor 6)
- Dcun1d4 (defective in cullin neddylation 1 domain containing 4)
- Eif4a1 (eukaryotic translation initiation factor 4A1)
- Elovl7 (ELOVL fatty acid elongase 7)
- Epc1 (enhancer of polycomb homolog 1)
- Eps15l1 (EGFR pathway substrate 15-like 1)
- F3 (coagulation factor III, tissue factor)
- Fam117a (family with sequence similarity 117, member A)
- Fam43a (family with sequence similarity 43, member A)
- Fat3 (FAT atypical cadherin 3)
- Fbxo34 (F-box protein 34)
- Fbxo38 (F-box protein 38)
- Fgf7 (fibroblast growth factor 7)
- Fgfr2 (fibroblast growth factor receptor 2)
- Filip1l (filamin A interacting protein 1-like)
- Fzd5 (frizzled class receptor 5)
- Gas1 (growth arrest specific 1)
- Grm3 (glutamate receptor, metabotropic 3)
- Hat1 (histone aminotransferase 1)
- Hivep1 (human immunodeficiency virus type I enhancer binding protein 1)
- Hmgb2 (high mobility group box 2)
- Hmgn2 (high mobility group nucleosomal binding domain 2)
- Id1 (inhibitor of DNA binding 1, HLH protein)
- Isoc1 (isochorismatase domain containing 1)
- Itga6 (integrin alpha 6)
- Jag2 (jagged 2)
- Klhdc2 (kelch domain containing 2)
- Lrif1 (ligand dependent nuclear receptor interacting factor 1)
- Lrrc4 (leucine rich repeat containing 4)
- Map2k3 (mitogen-activated protein kinase kinase 3)
- Marcks (myristoylated alanine rich protein kinase C substrate)
- Med6 (mediator complex subunit 6)
- Mitf (melanogenesis associated transcription factor)
- Mon2 (MON2 homolog, regulator of endosome to Golgi trafficking)
- Mycbp (MYC binding protein)
- Mycn (Mycn proto-oncogene, bHLH transcription factor)
- Nasp (nuclear autoantigenic sperm protein (histone-binding))
- Nfkbia (nuclear factor of kappa light polypeptide gene enhancer in B cells inhibitor, alpha)
- Nfyb (nuclear transcription factor-Y beta)
- Npy (neuropeptide Y)
- Nr3c1 (nuclear receptor subfamily 3, group C, member 1)
- Nrxn1 (neurexin I)
- Olfml2b (olfactomedin-like 2B)
- Opa1 (OPA1, mitochondrial dynamin like GTPase)
- ORF61
- Paqr9 (progestin and adipoQ receptor family member IX)
- Paxbp1 (PAX3 and PAX7 binding protein 1)
- Pcdh8 (protocadherin 8)
- Pds5b (PDS5 cohesin associated factor B)
- Pik3c2a (phosphatidylinositol-4-phosphate 3-kinase catalytic subunit type 2 alpha)
- Pik3r4 (phosphoinositide-3-kinase regulatory subunit 4)
- Pnn (pinin)
- Pnrc1 (proline-rich nuclear receptor coactivator 1)
- Ppp4r2 (protein phosphatase 4, regulatory subunit 2)
- Ppp4r3b (protein phosphatase 4 regulatory subunit 3B)
- Prrc2a (proline-rich coiled-coil 2A)
- Pspc1 (paraspeckle protein 1)
- Ptpn12 (protein tyrosine phosphatase, non-receptor type 12)
- Ptpra (protein tyrosine phosphatase receptor type A)
- Pum1 (pumilio RNA-binding family member 1)
- Qtman (queuosine-tRNA mannosyltransferase)
- Rab33a (RAB33A, member RAS oncogene family)
- Rbbp7 (retinoblastoma binding protein 7, chromatin remodeling factor)
- Rbm27 (RNA binding motif protein 27)
- Rbm5 (RNA binding motif protein 5)
- Rerg (RAS-like, estrogen-regulated, growth-inhibitor)
- Rhot1 (ras homolog family member T1)
- Ripply2 (ripply transcriptional repressor 2)
- Rnf11 (ring finger protein 11)
- Rnf220 (ring finger protein 220)
- Rnf34 (ring finger protein 34)
- Rsf1 (remodeling and spacing factor 1)
- Scamp1 (secretory carrier membrane protein 1)
- Scx (scleraxis scleraxis bHLH transcription factor)
- Sh3gl3 (SH3-domain GRB2-like 3)
- Smad4 (SMAD family member 4)
- Smarcb1 (SWI/SNF related BAF chromatin remodeling complex subunit B1)
- Snai1 (snail family zinc finger 1)
- Snx14 (sorting nexin 14)
- Tbr1 (T-box brain transcription factor 1)
- Tcf3 (transcription factor 3)
- Tle1 (transducin-like enhancer of split 1)
- Tmem39a (transmembrane protein 39a)
- Tsc22d2 (TSC22 domain family, member 2)
- Tshz3 (teashirt zinc finger family member 3)
- Tut4 (terminal uridylyl transferase 4)
- Ubap2l (ubiquitin-associated protein 2-like)
- Ube2f (ubiquitin-conjugating enzyme E2F (putative))
- Ube3a (ubiquitin protein ligase E3A)
- Ubqln2 (ubiquilin 2)
- Ubr5 (ubiquitin protein ligase E3 component n-recognin 5)
- Usp25 (ubiquitin specific peptidase 25)
- Wac (WW domain containing adaptor with coiled-coil)
- Yes1 (YES proto-oncogene 1, Src family tyrosine kinase)
- Zbtb22 (zinc finger and BTB domain containing 22)
- Zfand3 (zinc finger, AN1-type domain 3)
- Zfp644 (zinc finger protein 644)
- Zfp704 (zinc finger protein 704)
- Zfyve21 (zinc finger, FYVE domain containing 21)
- Zmym2 (zinc finger, MYM-type 2)
- Zmym4 (zinc finger, MYM-type 4)
- Zmym6 (zinc finger, MYM-type 6)

Regulator: mmu-let-7b-3p
